Human mastadenovirus F capsid protein precursor pVI (gene: L3)
Homo sapiens, Enrichr library Virus-Host PPI P-HIPSTer 2020

Set type: human proteins that interact, or are predicted to interact, with a virus or viral protein
Resource: http://phipster.org/

Genes (18):
MDM2, GSK3B, BRCA1, SFN, YWHAH, YWHAZ, CSNK2A1, CDK2, YWHAQ, SRC, YWHAB, BAG3, YWHAE, CTNNB1, ATM, GRB2, EP300, YWHAG
